Transcription factor: ZNF527 (zinc finger protein 527)
Species: Homo sapiens
Database: ChEA3 tissue library, retina
Content: genes co-expressed with the factor in samples of this tissue

Co-expressed genes (300):
ZNF493, ZNF66, ZNF383, EFHC1, ZNF766, ZNF675, ZNF347, CTD-2554C21.2, ZNF562, ZNF506, ZNF826P, RPL23AP82, ZNF793, ZNF430, ZBTB8B, B4GALNT2, ZNF665, PXYLP1, PCDHA4, ZNF585A, CCDC144BP, ZSCAN30, PGBD2, TPH2, ODF2L,
ZDHHC15, CFAP69, NFX1, DNTTIP2, CCDC144NL, AP4S1, USP33, MCM9, ZNF445, TOGARAM2, INTU, SLC35E3, ZNF571, ERVW-1, FAM153B, ANKLE1, TMC2, CTCFL, SPATA17, FAM221A, MX2, CYB5R4, SCIMP, ANKEF1, ASB3,
ITK, FPGT-TNNI3K, ACSM2B, ALG11, MGAT4C, KLF8, FIRRM, EYA3, REL, SEPTIN7P2, ANKRD20A3P, ZNF630, IKZF3, MCPH1, STRC, UGT1A1, RP11-504P24.3, OR7A5, ZNF480, HELB, ZNF850, POU2AF1, ORC4, SHISA9, NXNL2,
SHISAL2A, LHFPL5, ACBD7, OR11A1, FAM106A, ZNF519, ADH4, FAR2P1, CSPG4P12, TECRL, KPNA5, GALR1, ZNF557, AL596220.1, TRAPPC3L, C2orf92, ZNF554, RPS6KA5, RP11-551L14.4, ELAPOR1, CORIN, ALG13, C10orf53, ZNF829, ZNF585B,
CCDC122, TMEM116, PLIN5, SUCLG2P4, SLC19A3, FCN1, ANKS4B, RGS13, RP5-1000K24.2, SIGLEC10, DYNAP, CFAP251, LST1, CRYBB2P1, EFCAB11, MACC1, ZNF19, ANKRD20A19P, POTEC, HERC2P5, TPM3P9, ZBTB8A, GOLGA2P11, XAF1, AL354828.1,
THUMPD1, HERC2P8, PPP5D1P, RPL3L, SPC25, DNAH12, L2HGDH, PRRG3, LCLAT1, ZNF101, ZCCHC4, ACKR2, PCDHB1, RP11-307A17.2, TAC4, RP11-74M13.4, APOL4, SLC14A2, C4orf36, GPR82, CPN2, ZNF788P, AP006285.1, AP006285.2, ATP5MGL,
UGT2B15, LINC02898, RP11-153M7.3, AL023806.1, GNRHR2, MYLK3, GK5, ANKRD20A4P, RBM28, AC079753.4, CTC-281F24.3, RP11-10O17.1, ZNF286B, CHST12, CMSS1, CHMP1B2P, ADAM29, FBXO15, SRD5A1, CYP46A1, CFAP54, WDPCP, VWA3B, VNN3P, SHC4,
AC024560.3, TMPRSS11BNL, WFDC11, CCDC144A, HNRNPA1P54, BTNL9, CCL5, IGFL2, CEP43, LCN15, CD180, HINFP, NLRP11, ZC3H11D, SCML4, CCDC162P, ZNF667, PARP15, FGF13, TMEM212, POTEI, KLK2, MTRFR, FAM228B, FSIP2,
PPIAL4G, LRRC74B, SYCP1, CYSLTR1, REXO1L1P, MYCBPAP, FBXO24, NHSL2, CYB5R5, RNF125, SULT1B1, ATP10B, CCNYL2, SLC9A4, BEST3, LECT2, ADAM32, RP11-159F24.2, CLN5, CD226, TMEM182, ARL17A, ASB4, GLIPR1L2, NBPF9,
SLC38A6, KLRK1, KCNJ15, MORC4, VPS13B, CCT6B, SPATA6L, ASPA, CCDC90B, GPX6, AC073065.3, MARK2P4, PLA2G7, FUT2, NECTIN4-AS1, KIR3DX1, IRAK1BP1, FFAR4, ZNF670-ZNF695, TMEM236, RP3-449O17.1, DELEC1, ZNF26, USP17L11, MUCL3,
ACSM2A, HYKK, GDPGP1, FRK, MEFV, FCRL5, OPHN1, PLA2G4D, FAM47E, KLRD1, OLA1P3, TMEM213, TCEANC2, RPP14, TPM4P1, MYORG, AC009299.4, SPINK1, APOB, GSTM2, LRRC57, RP11-402K9.1, MS4A10, CLLU1, KATNAL2,
TCAF2, FAM241A, DUX4, CCDC30, ATP5F1AP10, CDK4P1, EP400P1, ZNF546, GTSF1, CD1A, ZC3H12D, SFT2D2, ATP9B, CTD-3088G3.8, LPO, AGBL1, KCNJ6, GLRA3, COL28A1, DNAH3, ZNF891, GRAMD4P3, TSEN2, ZNF44, HLA-DQA1
